GO term: protein K11-linked deubiquitination
Species: Canis lupus familiaris
Database: Gene Ontology annotations
Description: A protein deubiquitination process in which a K11-linked ubiquitin chain, i.e. a polymer of ubiquitin formed by linkages between lysine residues at position 11 of the ubiquitin monomers, is removed from a protein.
Identifier: GO:0035871
Synonyms: protein K11-linked deubiquitinylation; protein K11-linked deubiquitylation
Parent terms: is a protein deubiquitination
Aspect: biological process
Evidence codes: IEA electronic annotation; ISS sequence or structural similarity

Genes annotated directly (1):
- USP37 (ubiquitin specific peptidase 37): involved in, ISS; IEA

Genes annotated directly: involved in, IEA (9):
YOD1 OTUD4 USP30 VCPIP1 OTUD7A OTUB2 OTUD6A OTUD7B OTUD3
